Organism: Aspergillus nidulans FGSC A4
Source: Gene Ontology annotations
Aspect: molecular function
Evidence codes: IEA electronic annotation

Genes annotated directly (1):
- ANIA_02294 (Elongator subunit ELP3): enables, IEA

GO term: tRNA uridine(34) acetyltransferase activity
Catalysis of the reaction: acetyl-CoA + H2O + S-adenosyl-L-methionine + uridine(34) in tRNA = 5'-deoxyadenosine + carboxymethyluridine(34) in tRNA + CoA + 2 H+ + L-methionine.
Identifier: GO:0106261
Parent terms: is a acetyltransferase activity; is a catalytic activity, acting on a tRNA
